Gene list: RGS11
Species: Homo sapiens
Database: Harmonizome dataset Pathway Commons Protein-Protein Interactions
Description: regulator of G-protein signaling 11. The protein encoded by this gene belongs to the RGS (regulator of G protein signaling) family. Members of the RGS family act as GTPase-activating proteins on the alpha subunits of heterotrimeric, signal-transducing G proteins. This protein inhibits signal transduction by increasing the GTPase activity of G protein alpha subunits, thereby driving them into their inactive GDP-bound form. Alternative splicing occurs at this locus and four transcript variants encoding distinct isoforms have been identified. [provided by RefSeq, Nov 2013] (NCBI Entrez Gene Database, 8786)
Link: http://www.ncbi.nlm.nih.gov/gene/8786
Set type: interacting protein
Association: protein-protein associations from low-throughput or high-throughput protein-protein interaction data
Measurement: association by data aggregation

Genes (19):
- CACYBP (calcyclin binding protein)
- GNAQ (G protein subunit alpha q)
- ADRB2 (adrenoceptor beta 2)
- FKBP5 (FKBP prolyl isomerase 5)
- GNAI2 (G protein subunit alpha i2)
- GNAI1 (G protein subunit alpha i1)
- SNTA1 (syntrophin alpha 1)
- HSP90AB1 (heat shock protein 90 alpha family class B member 1)
- GNAO1 (G protein subunit alpha o1)
- PSMD2 (proteasome 26S subunit ubiquitin receptor, non-ATPase 2)
- AARSD1 (alanyl-tRNA synthetase domain containing 1)
- CDC37 (cell division cycle 37, HSP90 cochaperone)
- HSP90AA1 (heat shock protein 90 alpha family class A member 1)
- GNB5 (G protein subunit beta 5)
- GNA11 (G protein subunit alpha 11)
- GNA14 (G protein subunit alpha 14)
- GNA15 (G protein subunit alpha 15)
- GNAI3 (G protein subunit alpha i3)
- NUDCD3 (NudC domain containing 3)
